Organism: Homo sapiens
Source: Harmonizome dataset COMPARTMENTS Text-mining Protein Localization Evidence Scores
Set type: cellular component
Association: protein-cellular component associations from automated text-mining of biomedical literature
Measurement: association by text-mining

Genes (159):
EIF4B, EIF5, EIF4G1, EIF4E, RPS5, RPS6, EIF5B, RIOK2, RPS14, RPS2, RPS7, EIF2S1, EIF4H, EIF3CL, EIF3C, RPS8, RACK1, RPS20, RPS19, EIF2S2, BYSL, RCL1, EIF3E, NOB1, RPL13A,
WDR3, LARP4B, LTV1, BMS1, MKNK1, RPS28, EIF4EBP1, RRP36, EEF2KMT, RPS21, RPS13, RPS29, ELF2, RPS6KB1, MRM2, BUD23, RPS12, RPS3, RPS23, ADGRE2, EIF3B, RPS25, NGDN, NOP14, PRMT3,
RPS15A, EIF4EBP2, PABPC1, RPL18A, RIOK3, GNAI1, EIF3L, EIF3F, EMG1, EIF3H, RPS9, PRAMEF10, RPS10, UTP6, KRR1, EEF2, CSNK1A1, RBM22, MTOR, ZNF24, RNASEH2A, FLVCR1, ERAL1, RPS27, RPS16,
RPS15, DEFA1B, UTP18, GRSF1, PDCD4, DEFA1, EEF1A1, PPP1R1B, PSMD11, RPS27L, UACA, TSR1, RPS3A, P4HTM, MKNK2, ELF5, RPL3, CDV3, EIF6, DAZAP2, EIF1AY, RPSA, SSB, EIF3K, EIF1AX,
ASCC3, EIF4A2, SH2D3A, INS, EIF3G, DDX24, MGAM, PAPSS1, ETF1, SYNCRIP, DYNC1LI1, RPS6KA1, RPL35A, TSKU, DDX19B, IFIT2, IFNG, GCDH, SPTBN1, RNASET2, SLC35B2, ENY2, MIER1, ABCE1, PTBP1,
EIF2AK1, FAU, RNMT, MORF4, TET2, IFIT1, EIF4A3, TPI1, RPL14, RPS18, PCBP2, AQP9, SLC38A2, MAT1A, MSL2, BDKRB1, DHRS2, NME1, DCD, AASDHPPT, MMUT, PADI4, TMTC1, CSN1S1, CPN1,
HNRNPD, CRY1, CDC6, ELF3, TXNL4B, SP6, DDX6, DAP, LPO

Gene list: cytosolic small ribosomal subunit
The small subunit of a ribosome located in the cytosol. (Gene Ontology, GO_0022627)
